Organism: Homo sapiens
Source: Enrichr library DisGeNET
Set type: genes associated with a disease
Resource: https://www.disgenet.org

Genes (152):
AATF, AKT1, AKT2, ANXA6, APC, APOE, ARHGAP24, ATRAID, BECN1, BIRC2, C1QBP, CCND1, CDC6, CDH1, CDKN1B, CDKN2A, CEBPA, CHPT1, CIB1, CKAP4, CTLA4, CTSD, CXCL14, CXCL8, DAPK1,
DCTN6, DDX53, DHDDS, DIABLO, DNM2, DNMT1, DNMT3L, EGFR, EPB41L3, ERBB2, ERCC4, EXOC1, F3, FHIT, FOXM1, GABPA, GSTM1, GSTT1, HGF, HLA-DPB1, HLA-G, HLTF, HMGB1, HMGB2, HPGDS,
HRAS, HSPA4, HSPA8, IFI27, IFNA17, IL10RA, IL12B, IL12RB2, IL18R1, IL6, ITPKC, KCNH6, KEAP1, KLF4, KRAS, KRT13, KRT14, KRT19, KRT5, LGALS1, LINC01193, MCM5, MIR181A2, MIR205, MIR21,
MIR29A, MIR375, MIR542, MMP9, MSN, MYC, NCF2, NET1, NFE2L2, NFKB1, NME1, NQO1, OGN, OSM, OSMR, PDPN, PGR, PIK3CA, PIK3CB, PIK3CD, PIK3CG, POLI, PPP1R2C, PRKCD, PSMD9,
PTEN, PTHLH, PYCARD, RAB2A, RARB, RASSF1, RASSF2, REV1, RIPK4, RPE65, RTN4, SEMA6A, SERPINH1, SLC1A5, SLC22A3, SLC52A3, SNAI1, SOX2, SP1, SRY, SSRP1, ST3GAL1, ST3GAL3, ST3GAL4, ST6GAL1,
STAT3, STS, TCHP, THBS1, TICAM2, TIMP3, TLR1, TLR3, TLR4, TLR7, TLR9, TMED7, TMED7-TICAM2, TMEM54, TP53, TP63, TP73, TPM3, UGT1A1, UHRF1, UVRAG, VEGFA, VIM, WIF1, ZEB1,
ZNF268, ZNRD2

Gene set: Cervical Squamous Cell Carcinoma
